Relations of Homo sapiens FGD1 in MSigDB transcription factor motif sets, through Pathway Commons

FGD1 has its expression controlled by AHR; CBFA2T2; CBFA2T3; GABPA; GABPB2; GTF3A; MAZ; PAX4; RUNX1; RUNX2; SP1.